Kinase: TLK1 (tousled like kinase 1)
Organism: Homo sapiens
Source: KEA3, prePPI library
Content: binding partners predicted by PrePPI

Interacting proteins (642):
AAK1, ABI1, ABL1, ABL2, ACAP2, ACD, ACTL6A, ACTR3, ACVR1, ACVR2B, ADAM10, AEBP2, AIFM1, AKT1, AKT3, ALK, ANKRD10, ANKRD17, ANKRD28, AP2A1, AP2A2, APC, APP, ARAF, ARID1A,
ARID2, ARID4A, ARID4B, ARRB1, ASF1A, ASF1B, ASH1L, ATM, ATR, ATRX, ATXN3, ATXN7, AURKA, AURKB, AURKC, BARD1, BAZ1A, BAZ1B, BCOR, BLZF1, BMI1, BMPR1A, BMPR2, BMX, BRAF,
BRCA1, BTRC, BUB1, CAB39, CAB39L, CALU, CAMK1, CAMK1D, CAMK2A, CAMK2B, CAMK2D, CAMK2G, CAMK4, CAMKK2, CAND1, CANX, CAPZA1, CASK, CASP3, CAV3, CBLB, CBX3, CBX4, CBX5, CCNA2,
CCNB1, CCNC, CCND1, CCND2, CCND3, CCNE1, CCNF, CCNG1, CCNG2, CCNK, CCNT1, CCNYL1, CD2AP, CDC23, CDC42, CDC42BPA, CDC42BPB, CDC73, CDK1, CDK12, CDK13, CDK14, CDK17, CDK18, CDK2,
CDK4, CDK5, CDK5R1, CDK6, CDK7, CDK8, CDK9, CDKL3, CDYL, CEP57, CETN2, CHAF1A, CHAF1B, CHD1, CHD2, CHD3, CHD4, CHD6, CHD8, CHD9, CHEK1, CHEK2, CHM, CHUK, CILK1,
CIT, CLASP1, CLASP2, CLK2, CLK4, CLTC, COPB1, CREB1, CREBBP, CRK, CRKL, CSE1L, CSK, CSNK1A1, CSNK1D, CSNK1E, CSNK1G1, CSNK1G3, CSNK2A1, CSNK2A2, CSNK2A3, CTCF, CTCFL, CTNNB1, CTR9,
CUL1, CUL3, CUL4A, CUL4B, CYLD, DAPK1, DAPK2, DAPK3, DCLK1, DCLK2, DHX9, DLG1, DNMT1, DNMT3B, DTL, DYNC2LI1, DYNLL1, DYRK1A, DYRK1B, DYRK2, EFCAB7, EGFR, EHMT1, EIF2AK2, EIF2AK3,
EIF2AK4, EIF2S1, ELAVL1, EMSY, EP300, EPC1, EPC2, ERCC4, ERN2, ESCO1, ESYT2, EZR, FBXW11, FER, FGFR1, FGFR2, FOXP3, FRK, FRS2, FYN, G3BP2, GARRE1, GCC2, GNAQ, GNB1,
GOLPH3, GOPC, GRB2, GRK2, GRK5, GSK3A, GSK3B, H1-1, H1-4, H2BC21, H3-3A, HDAC1, HDAC2, HDAC4, HDAC8, HECTD1, HGS, HIPK1, HIPK2, HIPK3, HMGA1, HMGB1, HMGB2, HNRNPA2B1, HNRNPH1,
HNRNPK, HNRNPR, HP1BP3, HSP90AA1, HSP90AB1, HSP90B1, HSPA4, HTT, IBTK, IGF1R, IKBKB, IKBKE, ILK, INO80, INPP1, INSR, INTS2, IPO5, IRAK1, IRAK4, ITK, JAK1, JAK2, JAK3, JARID2,
JMJD1C, JMY, KALRN, KAT2B, KAT5, KAT6A, KAT6B, KAT7, KDM1A, KDM4B, KDM5A, KDM5B, KIF5B, KIT, KMT2A, KMT2E, KMT5B, KPNA1, KPNA3, KPNA4, KPNA5, KPNA6, KPNB1, KRCC1, KSR1,
KSR2, LATS1, LCA5, LIG4, LIMK1, LMNA, LRRK1, LUZP4, LYN, MACF1, MADD, MAP2K3, MAP2K4, MAP2K5, MAP2K6, MAP2K7, MAP3K1, MAP3K10, MAP3K11, MAP3K12, MAP3K13, MAP3K2, MAP3K20, MAP3K3, MAP3K4,
MAP3K5, MAP3K7, MAP3K8, MAP4K1, MAP4K2, MAP4K3, MAP4K4, MAP4K5, MAPK1, MAPK12, MAPK14, MAPK3, MAPK6, MAPK8, MAPK8IP3, MAPK9, MAPKAPK2, MAPKAPK5, MARK2, MARK3, MAST1, MAST2, MAST3, MASTL, MATK,
MATR3, MBP, MBTD1, MCM2, MDM2, MEAF6, MELK, MEN1, MIB1, MKNK1, MMS19, MPHOSPH8, MRE11, MSH6, MTA2, MTOR, MYC, MYCBP2, MYSM1, NAP1L1, NBN, NCK1, NCK2, NCOR1, NEDD4,
NEDD4L, NEK1, NEK11, NEK3, NEK4, NEK6, NEK7, NEK8, NEK9, NFKBIA, NIPBL, NLK, NONO, NPM1, NR3C1, NRAS, NRBP1, NSD1, NSD3, NUAK1, NUP205, OXSR1, PAICS, PAK1, PAK2,
PAK3, PAN2, PAN3, PARD3, PARG, PARP1, PAXIP1, PBRM1, PCNA, PDCD6IP, PDPK1, PDS5B, PEX13, PHIP, PHKG1, PHKG2, PIF1, PIK3CA, PIK3R1, PIK3R4, PKIA, PKIG, PKN1, PKN2, PKN3,
PLK1, PLK4, PLK5, PLS3, PML, POT1, POU5F1, PPARGC1A, PPP1R12A, PPP2R5C, PPP3R1, PRKAA1, PRKAA2, PRKACA, PRKACB, PRKAR1B, PRKAR2A, PRKAR2B, PRKCA, PRKCB, PRKCD, PRKCE, PRKCG, PRKCH, PRKCI,
PRKCQ, PRKCZ, PRKD1, PRKD3, PRKDC, PRKG2, PRP4K, PRPF40A, PSEN1, PSMD1, PSMD10, PTK2, PTK2B, PTPN11, RAB11A, RAB12, RAB18, RAB27A, RAB3GAP2, RAB5A, RAC1, RAD21, RAD23B, RAD50, RAF1,
RANBP2, RAP2A, RASA1, RB1, RBBP4, RBBP7, RBL1, RBL2, RBM39, RECQL, RECQL4, REPS1, REV1, RFC1, RHOA, RHOQ, RICTOR, RIF1, RIOK2, RIOK3, RIPK1, RNASEL, RNF2, RNF4, ROCK1,
ROCK2, RPL27A, RPS6KA1, RPS6KA2, RPS6KA3, RPS6KA4, RPS6KA5, RPS6KA6, RPS6KB1, RPS6KC1, RSF1, RTF1, RYK, SCYL2, SEC24A, SEC24B, SEC62, SET, SFN, SFPQ, SGK2, SGK3, SHC1, SHPRH, SIK3,
SIN3A, SIRT1, SLC25A24, SLC30A9, SLK, SLMAP, SMAD3, SMAD4, SMARCA2, SMARCA4, SMARCA5, SMARCAD1, SMARCC1, SMARCC2, SMARCE1, SMC1A, SMC3, SMC5, SMURF1, SNAP23, SNCA, SNRK, SNX13, SNX2, SNX6,
SOS1, SPTAN1, SPTBN1, SRC, SRP72, SRP9, SRPK1, SRPK2, SSR1, STAM, STAM2, STAT1, STAT3, STK11, STK24, STK25, STK26, STK3, STK35, STK38, STK38L, STK39, STK4, STRADB, STX7,
SUMO1, SUMO2, SUPT16H, SUPT6H, SUZ12, SYK, TAF1, TAF5, TAF7, TAMM41, TAOK1, TAOK2, TAOK3, TAP2, TBCK, TBK1, TBL1XR1, TDG, TDP2, TEC, TERF1, TERF2, TERF2IP, TGFB1, TGFBR1,
TINF2, TLK1, TLK2, TNIK, TNKS, TNKS2, TNPO1, TOP2A, TOPBP1, TP53, TP53BP1, TPM3, TPR, TRAF6, TRAM1, TRIB1, TRIB3, TRIM28, TRIO, TRPM7, TRRAP, TSC2, TSPYL1, TSSK2, TSSK6,
TTBK2, TTK, UACA, UBE2B, UBE2D3, UBE2N, UBE3C, UBN1, UBQLN1, UBQLN4, UBR5, UHMK1, ULK2, ULK4, UPF2, USO1, USP1, USP7, VCP, VPS41, VRK1, WDR11, WDR20, WDR33, WEE1,
WNK1, XIAP, XPO1, XPO7, XPOT, XRCC2, XRCC5, XRCC6, YES1, YWHAB, YWHAE, YWHAG, YWHAH, YWHAQ, YWHAZ, ZDHHC17, ZFYVE9
